Phenotype: somite rostral/caudal axis specification
Species: Danio rerio
Database: ZFIN single-gene phenotypes, by affected structure or process
Description: The establishment, maintenance and elaboration of the rostro-caudal axis of a somite, prior to the morphological formation of a somite boundary.
Identifier: GO:0032525
Synonyms: somite rostrocaudal axis specification
Parent terms: is a embryonic axis specification; is a anterior/posterior axis specification; part of somitogenesis
Aspect: biological process

Genes whose perturbation gives this phenotype (4):
- churc1 (churchill domain containing 1): (disrupted) WT + MO2-churc1 ZDB-PUB-100105-17
- gon4lb (gon-4 like b): (process quality) gon4lb<tu24/tu24> ZDB-PUB-100105-1
- her1 (hairy-related 1): (disrupted) her1<hu2124/hu2124> ZDB-PUB-120702-50
- zeb2a (zinc finger E-box binding homeobox 2a): (disrupted) WT + MO4-zeb2a ZDB-PUB-100105-17
